# Leukemia_Gebauer05_20genes_SW1353Cells

Organism: Homo sapiens
Source: GeneSigDB
Tissue: Leukemia
Study organism: Human
Platform: Custom cDNA Array
Source paper: PMID 15950496, Table2a1

Table 2a.Table showing the 20 most strongly expressed genes in SW1353 cells. The genes were ranked by the mean of normalized expression levels (??int??: intensity)

Genes (20):
- ADAM17 (ADAM metallopeptidase domain 17)
- ADAMTS4 (ADAM metallopeptidase with thrombospondin type 1 motif 4)
- ATF4 (activating transcription factor 4)
- COL6A1 (collagen type VI alpha 1 chain)
- COL6A3 (collagen type VI alpha 3 chain)
- CTSB (cathepsin B)
- CTSD (cathepsin D)
- GPX1 (glutathione peroxidase 1)
- ITGA5 (integrin subunit alpha 5)
- MMP2 (matrix metallopeptidase 2)
- RACK1 (receptor for activated C kinase 1)
- RPL13A (ribosomal protein L13a)
- RPS9 (ribosomal protein S9)
- SERPINE1 (serpin family E member 1)
- SLC25A6 (solute carrier family 25 member 6)
- TGFB1 (transforming growth factor beta 1)
- TIMP1 (TIMP metallopeptidase inhibitor 1)
- TUBA1A (tubulin alpha 1a)
- TXN (thioredoxin)
- UBC (ubiquitin C)
